microRNA set: mmu00730 Thiamine metabolism
Species: Mus musculus
Database: miEAA, miRWalk Pathways mature

microRNAs (6):
mmu-miR-190a-5p mmu-miR-26a-5p mmu-miR-297a-5p mmu-miR-301b-3p mmu-miR-30e-5p mmu-miR-324-3p
